# Oral cancer

Organism: Homo sapiens
Source: Enrichr library Rare Diseases GeneRIF ARCHS4 Predictions
Set type: genes associated with a disease
Resource: https://www.ncbi.nlm.nih.gov/gene/about-generif

Genes (200):
CEBPB TBC1D2B SURF4 PCNX3 ITGB1 NACC1 TRIM25 APH1A TSPAN4 TMEM63B TMEM127 SCAF1 CKAP4 KLF16 PNPLA6 SEC16A ZDHHC5 NDST1 CERS2 TGFBR2 SDF4 PLXNB2 IGF2R ECE1 TRAF7
MYOF PVR MAPKAPK2 LAMC1 MYO1E TMBIM1 BCL3 ACTN1 NIBAN2 GANAB LRP10 RAPGEF1 ANKRD52 ERF UBE2Z SNX33 ACTR2 CHMP4B RAB5C KDM5C GNB2 CARM1 MLEC MYO9B GRN
PACSIN2 PKM NOP9 YKT6 DLST SLC12A4 NFKB2 NOTCH2 PPARD DNM2 PHRF1 ELF4 MAPKAP1 ANAPC2 LASP1 WDR1 ADAM15 ADAM9 ATXN7L3 EHD4 SEPTIN9 PIEZO1 NECTIN2 FAM120A IER3
GCN1 KHNYN FURIN STRN4 PXDC1 IL13RA1 CAPN1 GALNT2 CLIC4 FOSL2 SZRD1 NUCB1 MYH9 TPM4 CMTR1 PLEKHM2 TGOLN2 GAA ATP13A3 KIRREL1 ZC3H12A FLNA HDLBP ZC3H7B GNAI2
CAPNS1 AKT1S1 NCOR2 SENP3 PLCB3 EIF3B HNRNPL UPF1 SEC61A1 BLTP2 AKT1 TRAPPC10 INF2 ACIN1 NFE2L1 LAMP1 PXN SERPINH1 BAX SLC39A7 CENPB ABCC1 MGAT1 PRKCSH ANXA11
TRIP10 OGFR ANO6 ISY1-RAB43 SLC4A2 SNX9 CALR TNIP1 CANT1 PICALM IRAK1 P4HB SHC1 MYO1C SELENON STK24 ACTN4 PALM2AKAP2 GNS CRTAP FLII CCDC71 MOGS TNS3 RRBP1
CYFIP1 MGAT4B APLP2 ERGIC1 CTNNA1 TM9SF3 SBNO2 CLPTM1 VCP SRXN1 GATAD2A GPR107 CNOT12 PRRC2A LMNA TICAM1 CHPF2 CDC42BPB B4GALT5 GRINA BCL9L ITGB5 PTPN1 MINK1 ARHGEF2
SMG5 SUPT6H HDGF ABL1 PTBP1 EIF4G1 U2AF2 RPS6KA4 RAB35 LRRC59 MMP14 ARHGEF11 TAOK2 TLN1 EHD1 LMNB2 TPD52L2 TRIP12 INPPL1 CAPN2 SRC SPSB1 TFE3 RAD23B HNRNPUL1
